Relations of Homo sapiens CLSTN1 in curated interaction databases, through Pathway Commons

CLSTN1 interacts with ADAM33 (IntAct/BioGRID) [PMID 28514442]; APBA2 (IntAct/BioGRID/HPRD) [PMID 12972431, 15037614, 17332754, 29578633]; APBA3 (IntAct/BioGRID) [PMID 28514442, 33961781]; APBB1 (IntAct/HPRD) [PMID 15037614, 17332754]; APP (IntAct/BioGRID) [PMID 12972431, 15037614, 32814053]; ASIC4 (BioGRID) [PMID 33961781]; ATP1B1 (BioGRID) [PMID 33961781]; BACE2 (BioGRID) [PMID 33961781]; BAHCC1 (IntAct/BioGRID/HPRD) [PMID 12421765]; BRICD5 (BioGRID) [PMID 33961781]; BTNL2 (BioGRID) [PMID 33961781]; C14orf93 (BioGRID) [PMID 33961781]; C1QB (BioGRID) [PMID 33961781]; CA10 (BioGRID) [PMID 33961781]; CCNL1 (IntAct) [PMID 32814053]; CD160 (BioGRID) [PMID 33961781]; CD48 (BioGRID) [PMID 33961781]; CD96 (BioGRID) [PMID 26186194]; CDCP1 (IntAct/BioGRID) [PMID 28514442]; CDHR3 (BioGRID) [PMID 33961781]; CDHR4 (BioGRID) [PMID 33961781]; CEBPZ (BioGRID) [PMID 33961781]; CHST8 (IntAct/BioGRID) [PMID 26186194, 28514442]; CLSTN2 (BioGRID) [PMID 33961781]; CLTA (IntAct) [PMID 32814053].
CLSTN1 interacts with CNTNAP3 (BioGRID) [PMID 33961781]; COL17A1 (HPRD) [PMID 12421765]; CST8 (BioGRID) [PMID 33961781]; CSTL1 (BioGRID) [PMID 33961781]; DDX24 (BioGRID) [PMID 33961781]; DEFA5 (IntAct/BioGRID) [PMID 28514442, 33961781]; DNASE1L1 (BioGRID) [PMID 33961781]; ECEL1 (BioGRID) [PMID 33961781]; EGFLAM (BioGRID) [PMID 33961781]; EXOC2 (BioGRID) [PMID 33961781]; GGH (BioGRID) [PMID 33961781]; GINM1 (IntAct/BioGRID) [PMID 26186194, 28514442]; GMFG (BioGRID) [PMID 33961781]; GML (IntAct/BioGRID) [PMID 28514442]; GPIHBP1 (BioGRID) [PMID 33961781]; GTF2F2 (IntAct) [PMID 20195357]; HASPIN (BioGRID) [PMID 33961781]; IL12RB1 (BioGRID) [PMID 33961781]; INSIG1 (BioGRID) [PMID 32322062]; INSIG2 (BioGRID) [PMID 32322062]; ISLR (BioGRID) [PMID 33961781]; JPH1 (BioGRID) [PMID 33961781]; KCTD17 (IntAct) [PMID 32814053]; KIDINS220 (BioGRID) [PMID 33961781]; KIF2A (HPRD) [PMID 17332754].
CLSTN1 interacts with KIF5B (BioGRID) [PMID 33961781]; KLC1 (BioGRID/HPRD) [PMID 16760430, 17332754, 33961781]; KLC2 (BioGRID/HPRD) [PMID 17332754, 33961781]; KLC4 (BioGRID) [PMID 33961781]; KLK15 (BioGRID) [PMID 33961781]; LIPG (BioGRID) [PMID 33961781]; LMBR1L (BioGRID) [PMID 31073040]; LPAL2 (IntAct) [PMID 32814053]; LRRTM1 (IntAct/BioGRID) [PMID 28514442]; LY86 (BioGRID) [PMID 33961781]; LYPD5 (IntAct/BioGRID) [PMID 28514442]; LYZL1 (BioGRID) [PMID 33961781]; MCM3AP (IntAct/BioGRID/HPRD) [PMID 12421765]; MDM2 (IntAct/BioGRID) [PMID 20195357]; MGAT4C (IntAct/BioGRID) [PMID 28514442]; MYBBP1A (BioGRID) [PMID 33961781]; MYC (IntAct) [PMID 21150319]; NOP56 (BioGRID) [PMID 33961781]; NR2F2 (BioGRID) [PMID 33961781]; NUFIP1 (BioGRID) [PMID 33961781]; NUMBL (IntAct) [PMID 32814053]; OIT3 (BioGRID) [PMID 33961781]; P2RX2 (BioGRID) [PMID 33961781]; P2RX5 (IntAct/BioGRID) [PMID 28514442]; PAX8 (IntAct) [PMID 20195357].
CLSTN1 interacts with PCDH20 (IntAct/BioGRID) [PMID 28514442]; PCDHA4 (IntAct/BioGRID) [PMID 28514442, 33961781]; PLD1 (BioGRID) [PMID 33961781]; POTEE (BioGRID) [PMID 33961781]; PPP1R11 (IntAct) [PMID 32814053]; PRG2 (BioGRID) [PMID 33961781]; PRKDC (BioGRID) [PMID 33961781]; PRNP (IntAct/BioGRID/HPRD) [PMID 15146195, 29791485]; PSCA (BioGRID) [PMID 33961781]; PSEN1 (BioGRID) [PMID 15037614]; PSMA4 (BioGRID) [PMID 35271311]; PVRIG (IntAct/BioGRID) [PMID 26186194, 28514442, 33961781]; RBBP4 (IntAct) [PMID 32814053]; RIGI (BioGRID) [PMID 32513696]; RNF10 (IntAct) [PMID 32814053]; RPL23 (BioGRID) [PMID 33961781]; RPN2 (BioGRID) [PMID 33961781]; RPS27A (BioGRID) [PMID 33961781]; RRP1B (BioGRID) [PMID 33961781]; SCGB1D1 (IntAct/BioGRID) [PMID 28514442, 33961781]; SDF2L1 (BioGRID) [PMID 33961781]; SETDB1 (IntAct/BioGRID/HPRD) [PMID 12421765]; SLAMF1 (IntAct/BioGRID) [PMID 28514442]; SLC1A3 (BioGRID) [PMID 33961781]; SLK (IntAct/BioGRID/HPRD) [PMID 12421765].
CLSTN1 interacts with SNW1 (IntAct) [PMID 32814053]; SPDL1 (BioGRID) [PMID 30258100]; ST8SIA5 (BioGRID) [PMID 33961781]; TGOLN2 (BioGRID) [PMID 35696571]; TM2D3 (BioGRID) [PMID 26186194, 33961781]; TMEM106A (BioGRID) [PMID 33961781]; TMEM259 (BioGRID) [PMID 33961781]; TMEM87A (BioGRID) [PMID 33961781]; TMPRSS13 (BioGRID) [PMID 33961781]; TMTC4 (BioGRID) [PMID 33961781]; TOPBP1 (IntAct/HPRD) [PMID 12421765, 14681467]; TRGV3 (BioGRID) [PMID 33961781]; TRIM25 (BioGRID) [PMID 29117863]; TRIP12 (IntAct/BioGRID/HPRD) [PMID 12421765]; TTC3 (BioGRID) [PMID 33961781]; TYK2 (BioGRID) [PMID 33961781]; UBA52 (BioGRID) [PMID 33961781]; UBB (BioGRID) [PMID 33961781]; UBC (BioGRID) [PMID 33961781]; UTP20 (BioGRID) [PMID 33961781]; VIRMA (BioGRID) [PMID 29507755]; YTHDC1 (BioGRID) [PMID 34048709]; ZNF146 (BioGRID) [PMID 33961781]; ZNF629 (BioGRID) [PMID 33961781].